Gene set: TCR signalosome
Species: Homo sapiens
Database: Enrichr library Jensen COMPARTMENTS
Set type: proteins located in a subcellular compartment
Resource: http://compartments.jensenlab.org/

Genes (38):
- BCL10 (BCL10 immune signaling adaptor)
- CARD11 (caspase recruitment domain family member 11)
- CBL (Cbl proto-oncogene)
- CD247 (CD247 molecule)
- CD4 (CD4 molecule)
- CD48 (CD48 molecule)
- CD69 (CD69 molecule)
- CD8A (CD8 subunit alpha)
- CLEC1B (C-type lectin domain family 1 member B)
- CTLA4 (cytotoxic T-lymphocyte associated protein 4)
- FCER1G (Fc epsilon receptor Ig)
- GAB1 (GRB2 associated binding protein 1)
- GAB2 (GRB2 associated binding protein 2)
- GP6 (glycoprotein VI platelet)
- GRB2 (growth factor receptor bound protein 2)
- ITGA2 (integrin subunit alpha 2)
- ITK (IL2 inducible T cell kinase)
- LAT (linker for activation of T cells)
- LCK (LCK proto-oncogene, Src family tyrosine kinase)
- LCP2 (lymphocyte cytosolic protein 2)
- MALT1 (MALT1 paracaspase)
- NR0B2 (nuclear receptor subfamily 0 group B member 2)
- PHB1 (prohibitin 1)
- PLCG1 (phospholipase C gamma 1)
- PRKCB (protein kinase C beta)
- PTPN11 (protein tyrosine phosphatase non-receptor type 11)
- RHOH (ras homolog family member H)
- SRC (SRC proto-oncogene, non-receptor tyrosine kinase)
- STK11 (serine/threonine kinase 11)
- STOM (stomatin)
- TAB1 (TGF-beta activated kinase 1 (MAP3K7) binding protein 1)
- TESPA1 (thymocyte expressed, positive selection associated 1)
- THEMIS (thymocyte selection associated)
- TMEM102 (transmembrane protein 102)
- USP9X (ubiquitin specific peptidase 9 X-linked)
- VAV1 (vav guanine nucleotide exchange factor 1)
- WASF2 (WASP family member 2)
- ZAP70 (zeta chain of T cell receptor associated protein kinase 70)
